navitoclax
Homo sapiens, Harmonizome dataset CTD Gene-Chemical Interactions

Link: http://ctdbase.org/detail.go?type=chem&acc=C528561
Set type: chemical
Association: gene-chemical associations by manual literature curation
Measurement: association by literature curation

Genes (7):
BAK1 BAX BCL2 BCL2L1 CASP3 CASP9 GSN
